Organism: Homo sapiens
Source: miEAA, GO Annotations indirect mature

microRNAs (113):
hsa-miR-6847-5p, hsa-miR-127-3p, hsa-miR-6795-5p, hsa-miR-4667-3p, hsa-miR-4665-5p, hsa-miR-8057, hsa-miR-24-3p, hsa-miR-99a-5p, hsa-miR-6835-3p, hsa-miR-5572, hsa-miR-7109-5p, hsa-miR-335-3p, hsa-miR-6829-3p, hsa-miR-3974, hsa-miR-6749-3p, hsa-miR-513c-3p, hsa-let-7b-5p, hsa-miR-3652, hsa-miR-6747-3p, hsa-miR-1273h-3p, hsa-miR-6877-5p, hsa-miR-3135b, hsa-miR-6773-3p, hsa-miR-5691, hsa-miR-4639-3p,
hsa-miR-3941, hsa-miR-1205, hsa-miR-4430, hsa-miR-17-3p, hsa-miR-1-3p, hsa-miR-498-5p, hsa-miR-7-5p, hsa-miR-6892-3p, hsa-miR-143-5p, hsa-miR-4260, hsa-miR-4771, hsa-miR-500b-3p, hsa-miR-8079, hsa-miR-8082, hsa-miR-4761-5p, hsa-miR-2276-5p, hsa-miR-455-3p, hsa-miR-202-5p, hsa-miR-1910-5p, hsa-miR-5693, hsa-miR-513a-3p, hsa-miR-640, hsa-miR-128-2-5p, hsa-miR-3198, hsa-miR-3606-3p,
hsa-miR-100-5p, hsa-miR-3158-5p, hsa-miR-6513-3p, hsa-miR-450a-2-3p, hsa-miR-328-5p, hsa-miR-1305, hsa-miR-6805-3p, hsa-miR-128-1-5p, hsa-miR-6514-5p, hsa-miR-5698, hsa-miR-148b-3p, hsa-miR-6751-5p, hsa-miR-4767, hsa-miR-501-3p, hsa-miR-642a-5p, hsa-miR-561-5p, hsa-miR-124-3p, hsa-miR-21-5p, hsa-miR-329-3p, hsa-miR-3194-3p, hsa-miR-4309, hsa-miR-122-5p, hsa-miR-615-3p, hsa-miR-603, hsa-miR-1275,
hsa-miR-504-3p, hsa-miR-6791-3p, hsa-miR-6885-5p, hsa-miR-1289, hsa-miR-4294, hsa-miR-1245a, hsa-miR-330-3p, hsa-miR-4534, hsa-miR-3166, hsa-miR-155-5p, hsa-miR-4469, hsa-miR-502-3p, hsa-miR-383-3p, hsa-miR-525-5p, hsa-miR-4751, hsa-miR-6803-5p, hsa-miR-6730-3p, hsa-miR-186-3p, hsa-miR-335-5p, hsa-miR-6499-3p, hsa-miR-8485, hsa-miR-6845-3p, hsa-miR-4789-3p, hsa-miR-6879-3p, hsa-miR-488-5p,
hsa-miR-1470, hsa-miR-6887-5p, hsa-miR-449b-3p, hsa-miR-3180-5p, hsa-miR-362-3p, hsa-miR-484, hsa-miR-491-3p, hsa-miR-4284, hsa-miR-5193, hsa-let-7a-5p, hsa-miR-7703, hsa-miR-1184, hsa-miR-520a-5p

microRNA set: junctional membrane complex (GO:0030314)
